Organism: Homo sapiens
Source: miEAA, HMDD precursor

microRNAs (3):
- hsa-mir-214
- hsa-mir-126
- hsa-mir-340

microRNA set: Angiosarcoma
